Organism: Homo sapiens
Source: Enrichr library Elsevier Pathway Collection
Set type: genes taking part in a curated pathway
Resource: http://www.transgene.ru/disease-pathways/

Genes (12):
LPL, LPIN1, LDLR, SREBF1, ACACA, PPARG, ACSL1, SCD, LMNA, ACACB, ACLY, FASN

Gene list: Lipodystrophy, Familial Partial
